Organism: Rattus norvegicus
Source: Alliance of Genome Resources disease annotations
Evidence codes: IEA electronic annotation

Associated genes (1):
- Gdf5 (growth differentiation factor 5): implicated via orthology, IEA based on GDF5 (Hsa), Gdf5 (Mmu)

Disease: brachydactyly type A1C
A brachydactyly type A1 has material basis in homozygous or heterozygous mutation in the GDF5 gene on chromosome 20q11.
Identifier: DOID:0110977
Synonyms: BDA1C; brachydactyly type A1, C
Parent terms: is a brachydactyly type A1; is a genetic disease
